# Mouse 30 Sncg

Organism: Mus musculus
Source: Enrichr library Allen Brain Atlas 10x scRNA 2021
Set type: marker genes of a cell type
Resource: https://portal.brain-map.org/

Up-regulated or higher (731):
Traf3ip2os1 Rnmt Cwc15 Leprotl1 Snrpb2 Wars1 Slc25a44 Tram1l1 Dpysl5 2410004B18Rik Mafg Cacybp Eif3d Wdr77 Mrpl23 Ndufa12 Creg1 Golga7 Sh3bp5l B630019K06Rik Enho Ugp2 Brcc3 Cops7a Ndufv1
Stip1 Dnajc27 Gfpt1 Tcp11l1 Slc22a23 Rnd2 Chmp1b2 Uso1 Egln2 Commd6 Cct3 Gm20696 Rnf181 Trappc1 Slc38a2 Ip6k2 Ccdc107 Gclm Ca2 Ubxn2a Klhl24 Prdx2 G3bp1 Psat1 Ube2q2
Ngrn Ndufs2 Ubr5 Taf11 Phf10 2310061I04Rik Hnrnpf Vldlr Ergic3 Trappc2 Gm26763 Ube4a Hdac6 Mrps10 Mir670hg Surf1 Dpy19l4 Denr Idnk Mospd1 Retreg3 Wls Max Erp29 C1qbp
Psmd10 Csnk2b Vma22 Ier3ip1 Strap Ahsa2 Mrpl27 Zfp788 Mamld1 Pex5 Lrrc58 Mrpl32 Rack1 Cldnd1 Zfp346 Uri1 Park7 Gdap1l1 Ndufa1 Rpl31 Uchl3 Nudt11 Vdac3 Phf23 Azi2
Gnptg Trmt112 Vat1 Rpl7a-ps5 Pdzd11 Cep120 Krtcap2 Trappc10 Acadsb Eif3j1 Trir Ostm1 Cebpg Ttc28 Tut4 Crebrf Ptprf Lars1 Ufm1 Naa15 Sec61g Tbc1d2b Cops4 Ddx3y Zfp292 Eny2
B230217O12Rik Vps28 Cul1 Dennd10 Smc6 Dnajb9 Dctn3 Ptpn11 Rchy1 Glod4 Psmb4 Ubfd1 Plppr3 Wdr1 Mxra7 Txnl4a Chmp5 Tmx3 2210016L21Rik Hcfc1r1 Rnf146 Impdh1 Pmm1 Sec16a Eprs1
Rpl7a Lysmd4 Slc7a1 Nudt21 Znrd2 Tmem230 Lnpk Psen1 Mrpl50 Hsd17b12 Tmem192 Grk3 Mrps25 Plppr1 Atxn2l Nop53 Lsm6 Mbip Phf5a Gng4 Eef1b2 Chac1 Antkmt Ndufaf3 Zcchc10
Rexo2 Tmem169 Cars1 Cers5 1110002L01Rik St7 Peds1 Bpgm Rnf5 Lamtor4 C9orf72 Crkl Mthfd2 Paip2b Narf CYHR1 Agpat5 Polr3h Eif5a2 Atm Nsfl1c Anapc10 Anapc15 Tnks Cops8
Psmc1 Acsl1 Phf8 Poldip2 Nabp2 Csdc2 Tmco1 Vegfb Cfap36 Tmed8 Nln Dcaf8 Gm14326 Dnajc8 Syf2 Ube2j1 Ranbp6 Dhps Fundc2 Mrpl49 Gm6563 Eif4ebp2 Clcn6 Hdac5 Gars1
Mrps15 Ndufc2 Mfap1a Mrpl24 Mfap3l Pole4 Capza1 Stx4a Eef1e1 Nap1l4 Tmem33 Uqcrfs1 Dnlz Lgi2 Capns1 Ino80e Ube2z Pmvk Terf2 Gm14296 Cep290 Bltp2 Ccnh Hypk Ankrd50
Ccar1 Tbl1x Tceal8 Sfxn1 Lsm1 Pdcl3 Iars1 Ric8b Rbck1 Vbp1 Prkrip1 Cfap97 Coro1c Exoc3 St6galnac6 Mosmo Erbin Ppp4c Erlin2 Mphosph8 Sfr1 Dcaf12 Suds3 Rpl12 Inpp5b
Hbegf Rab21 Dhx32 Adarb1 Rabac1 Snrpd2 Rtraf Vcf2 Rpp14 Atp5f1c Tsen2 Babam1 Auh Arl2 Pgrmc2 Ltap1 Anapc5 Commd9 Ubap2 Pbdc1 Slc25a5 Med21 Stx16 Rnf4 Slc39a7
Lamtor3 Eapp Zfp512 Rgmb Faxc Ggct Tfcp2 Gpatch4 Mrpl52 Zfand2b Ranbp1 Eif3k Nfu1 Tmx1 Rab18 Fgf1 Kantr Psme3 Tsr2 Psmc3 Tm2d3 Kxd1 Kdg4 Chd4 Ndufs8
Msantd4 Tpp1 Ubac1 Tcp1 Herpud1 Terf2ip Pusl1 Yjefn3 Eif3c Rmdn3 Ddx42 Brd3 Lonp1 Ndufb8 Pcbp1 Ndufa3 Txnl1 Mdm4 Nagk Zscan26 Ufd1 Fam20b Sox2 Gm42984 Tsr3
Mpdu1 Capn10 Ahsa1 Sarnp Marchf3 Adamts17 Amfr Lgr4 Zfp664 Rpl15 Fitm2 Psmb6 Tmem126b Mbd3 Etf1 Xpot Fez1 Cpne5 Mrpl13 Fam114a2 Mtln Hax1 Cyb5r1 Bcat1 Eif2s3x
Gna11 Mtss2 Mtss1 Prxl2b Tmem41b Akt1 Aldh18a1 Macroh2a1 Snapc5 Dnajc15 Sar1a Tdrkh Glul Blmh Eif3e Gnl3 Gadd45gip1 Psma2 Cwf19l2 Fmn1 Ankra2 Rit1 Fam184a Hsdl1 Agpat3
Cct8 Ncoa3 Mettl16 Eef2k Eif6 Tnpo2 Rabggtb Grb10 Arfrp1 Esd Snrpe Hikeshi Rps15a Dpf2 Rhobtb3 Metap1d Dus2 Lbh Rdx Gm48228 Brms1l Ell2 Atp6v1h Faim Ppp1r14b
Extl2 Gusb Pspc1 Rab39b Hapstr1 Celf6 Trappc4 Socs4 Cct4 Cep170 Prkx Bcas2 Aars1 Get3 Mrps14 Dcx Ndufaf4 Hacd2 Mturn Cited2 Rprd1b Prr3 Kazn Mrps34 Lix1
Sar1b Sdf2 Mrpl42 Dut Dlx2 Cd24a Pcdh19 Smim30 Rnf41 Aimp1 Rspry1 Hpf1 Cnr1 Sdhaf1 Slc38a7 S100a10 Trp53i11 Rsl1d1 Slx9 Gm14295 Spout1 Fkbp3 Lyrm9 Mrto4 Bphl
Naxe Gemin7 Prrc1 Cyfip1 Fkbp5 Rnf115 Galk2 Dleu7 Acbd5 Zfp931 Trappc13 Gatad2a Retreg1 Adissp Anp32e Col25a1 Rab10os Pfdn4 Smim26 Atf5 Aurkaip1 Sptssa Paqr3 2810001G20Rik Psmd12
Rbm8a Slc1a4 Snrk Tmem222 Dusp26 Pip4p2 Taf15 Ormdl3 Polr1c Ndufb6 Nol7 Pdhb Ap4s1 Tmem183a Prkar2b Chordc1 Pip4p1 Hspd1 Uhrf2 Zfp317 Sec63 Farsb Naaladl2 Pts Pgls
Gm14403 Ttc33 Blzf1 Ddit3 Cct2 Fam204a Fundc1 Metap2 Wdr37 Hrh2 Rbm4b Zfp367 Spcs2 Tfg Ranbp17 Stt3a Usf2 Atp1b3 Ndufv2 Mdh2 Agps Snhg12 Slc6a15 Pex19 Rps13
Yars1 Atxn7l1 Cnbd2 Ddx25 Nudc Mrpl46 Micos13 Usp36 Kat5 Ccdc82 Tmem208 Ppp1r11 Mfsd11 Ttc1 Pcyt1b Dhx36 Tspan2 Abcd2 Atraid Bend4 Lsm12 Jkamp Lpin1 Rbm17 Tmem127
Pitpnb Mrpl45 Mgat5b Ftl1-ps1 Cst3 Nap1l3 Setx Cdc123 Emc4 Siah3 Mrpl33 Mcfd2 Sf3b5 U2af1 Tmem161b Tom1 Dlx5 Sephs2 Mrpl43 Aptx Eif4b Brd3os Coprs Sec61b Zfp617
Ubxn1 Prkaa2 Tmed4 Stk32c Adcyap1r1 Hmgb3 Cab39l Samd4 2510009E07Rik Ciao2a Med8 Gtf3c6 Rab5c Psmd4 AW549877 Slc7a5 Mtfr1l Gar1 Kars1 G6pc3 Krt1 Trim62 Dph5 Rab39a Socs5
Timm17a Ypel5 Hipk2 Zhx3 Rpl36al Ankrd48 Hmbox1 Atg3 Gns Glrx3 Pdcd11 Snx32 Ypel2 Hspa13 Abhd17b Tmpo Itsn1 Alkbh8 Pag1 Vps26c Rps19bp1 Cygb Cbx4 Bola3 Stk11
Cope Slc3a2 Cnih1 Tmem160 Arl14ep Shoc2 Dazap2 Svip Psmd11 Mfsd1 Ndufb11 Cops6 Or51b4 Morf4l1 Snrpa1 Mesd Grpel1 Scrt1 Faap100 Tmem80 Hspa9 Sesn2 BC003331 Scarb2 Arl5a
Mettl9 Cct7 Tbc1d30 Elovl5 Mgat1 Pnma2 Fabp5 Lrch3 Get1 Zranb1 Irak1 Timm10 Endod1 Isca2 Wdfy1 Cuedc2 Ndufa11 Trpm3 Uba6 Rfk Gtf2a2 Kctd12 Acot13 Ap3s2 Uqcc1
Eif4ebp1 Btbd2 Tmem126a Ciapin1 Spryd7 Eps8 Gm14305 Zfand1 Prxl2a Trappc3 Rpl7l1 Asns Cdv3 Tial1 Sugp1 Sdhc Med9 Pfdn6 Zfp622 Tbc1d9 Mrps18b Bnip3 Stoml2 Rrs1 Psmc6
Vma12 Hipk1 Gm14325 Imp3 Mrpl48

Down-regulated or lower (28):
- Syt16 (synaptotagmin XVI)
- Rgs17 (regulator of G-protein signaling 17)
- Dync1i1 (dynein cytoplasmic 1 intermediate chain 1)
- Plcb1 (phospholipase C, beta 1)
- Ca10 (carbonic anhydrase 10)
- Adcy1 (adenylate cyclase 1)
- St6galnac5 (ST6 (alpha-N-acetyl-neuraminyl-2,3-beta-galactosyl-1,3)-N-acetylgalactosaminide alpha-2,6-sialyltransferase 5)
- Slc8a1 (solute carrier family 8 (sodium/calcium exchanger), member 1)
- Epha6 (Eph receptor A6)
- Khdrbs3 (KH domain containing, RNA binding, signal transduction associated 3)
- Srgap3 (SLIT-ROBO Rho GTPase activating protein 3)
- Zbtb18 (zinc finger and BTB domain containing 18)
- Nedd4l (neural precursor cell expressed, developmentally down-regulated gene 4-like)
- Grm7 (glutamate receptor, metabotropic 7)
- Sv2b (synaptic vesicle glycoprotein 2b)
- Fam81a (family with sequence similarity 81, member A)
- Cntn4 (contactin 4)
- Grm5 (glutamate receptor, metabotropic 5)
- Cap2 (cyclase associated actin cytoskeleton regulatory protein 2)
- Tnr (tenascin R)
- Grin2a (glutamate receptor, ionotropic, NMDA2A (epsilon 1))
- Rasgrf1 (RAS protein-specific guanine nucleotide-releasing factor 1)
- Gria3 (glutamate receptor, ionotropic, AMPA3 (alpha 3))
- Lingo1 (leucine rich repeat and Ig domain containing 1)
- Rgs7 (regulator of G protein signaling 7)
- Gnai1 (G protein subunit alpha i1)
- Marchf1 (membrane associated ring-CH-type finger 1)
- Camk2a (calcium/calmodulin-dependent protein kinase II alpha)
